G64527OM
Homo sapiens, Enrichr library GlyGen Glycosylated Proteins 2022

Set type: proteins carrying a glycan
Resource: https://www.glygen.org/

Genes (331):
NPTXR, COLGALT1, BACE1, CLU, NOTCH2, C4A, CREG1, CD63, OLFML3, ERV3-1, DSC2, MFGE8, CNNM4, ITGB5, SERPINH1, ITGA2, SUMF1, MUC6, GGH, SORL1, MOGS, B3GAT1, ABCA2, CES1, EGFR,
PBXIP1, POGLUT1, ENTPD2, PLBD1, COL2A1, COL6A2, GRN, HSP90B1, GNS, LUM, STT3A, M6PR, EDEM3, CALU, CALR, CDH5, ABHD12, SEMA4G, TMEM106B, IDUA, ATRAID, FN1, HYOU1, UGT8, COL1A2,
LY75, POMK, POGLUT3, GALNS, PRSS23, PIGR, PCDHGB5, CD47, TM9SF3, PRKCSH, PTGDS, HMGCR, CD276, PTK7, LAMB1, TOR2A, TPBG, POMT2, NEU1, ATP1B3, GGT7, SLC39A6, TM2D3, STT3B, DPP7,
ITGA1, CSN1S1, NPTN, GOLM1, SCUBE2, SULF1, PTGS2, WFS1, HLA-C, MPZL2, C4B, PTPRC, GLG1, EMC10, HSP90AB1, LY86, CD79A, BPNT2, TACSTD2, LAMA5, AFM, P2RX4, UPK3BL1, OGFOD3, PPT1,
COL18A1, ITGB2, FBN2, SCGB2A1, VWF, BSCL2, PCDHGB2, FBN1, ORM2, SSR1, DAG1, EFCAB14, PLOD1, HGSNAT, CD74, LIPK, ALCAM, ITGAV, ERLIN2, LAMP1, MPZL1, ITGB6, APMAP, PLXNB2, PLD3,
PCYOX1, KRT18, CLN5, SCARB2, THBS1, ATP6AP1, DPY19L4, HEXA, HSD11B1, BSG, ITGA6, CELSR2, CD4, AMBP, NUP210, HSPA13, TTC17, NOMO2, CRELD2, F8, KLK5, CERS2, COL6A1, HPX, LAMA2,
NCSTN, NCLN, C1RL, GPNMB, CLPTM1L, LAMP2, OS9, SULF2, HYAL4, ADAM9, NOMO1, SUMF2, BGN, FKBP10, COL1A1, FSTL1, ITIH4, IFI30, ADAM10, RBP2, WFDC2, HLA-DRA, SCGB2A2, EMC1, TFRC,
PCDHGB7, SSR2, CD40, EPCAM, SLC44A4, MICA, ORM1, CEACAM1, CD14, PSAP, ATP1B1, LMBRD1, TMED9, CSPG4, EGF, FKBP9, COL6A3, ERMP1, ACE, RPN2, CD163, TMEM245, ERAP1, TSPAN3, SARS1,
PXDN, COL6A6, TGFB3, ADGRV1, TF, SEL1L, SCN7A, SLC3A2, ANPEP, COL12A1, MIA3, ASAH1, APCS, ERO1A, UMOD, ARSB, VASN, CD59, SUCO, COL3A1, CACNA2D1, ADORA1, ADAMTS12, SERPINA3, CHPF2,
CRTAP, PTTG1IP, RNASET2, ARSA, PLOD2, OSTM1, LIPA, NAGLU, IFNG, L1CAM, CTSC, TWSG1, LRP1, ANO6, ITGAM, HLA-DQA1, ST3GAL6, MRC2, NCEH1, SGCE, P3H4, IGSF9, TSPAN1, ERLIN1, MUC5B,
LRRC26, EFNA4, ADAM17, SPPL2A, AZGP1, CLPTM1, CDCP1, ADGRG6, RCN1, NFASC, TMX4, CD109, HSPG2, ACE2, ERBB2, GUSB, UGGT2, PTPRK, ACP2, TXNDC15, LGALS3BP, SERPING1, CERS4, CD164, C3,
TG, PLXND1, NOMO3, IGF2R, TOR1AIP1, CILP, TOR1B, INSR, P4HA1, ASPH, APOD, REN, PON2, ARSD, LTF, CD82, SEMA3C, SUN2, GGCX, CD36, PIP, TNC, ITGB3, ADAM15, JCHAIN,
CELSR1, SPARC, HLA-A, P3H1, NAALADL2, POSTN, HLA-DPB1, LAMC1, LIPJ, STIM1, CRISP3, CD2, PLOD3, PCDHGB4, PCDHGB1, CLDND1, CTSD, SORT1, COL5A1, ITGB1, TOR1AIP2, ELAPOR1, TIMP1, ATRN, CD24,
APOB, SCARB1, EFNA3, PLAT, FBN3, ENTPD3
